# male genital disc primordium

Organism: Drosophila melanogaster
Source: FlyBase phenotype annotations (phenotypic class, or the anatomical structure affected)

Primordium from which the male genital disc derives.

Genes whose perturbation gives this phenotype (1):
- ix (intersex): ix<5> (heat sensitive) PMID:12448853

Identifier: FBbt:00001662
Parent terms: is a genital disc primordium; part of embryonic abdominal segment 9
